Organism: Homo sapiens
Source: miEAA, NPInter mature

microRNAs (10):
- hsa-miR-15a-3p
- hsa-miR-15b-3p
- hsa-miR-27b-3p
- hsa-miR-28-3p
- hsa-miR-3139
- hsa-miR-503-5p
- hsa-miR-589-3p
- hsa-miR-626
- hsa-miR-657
- hsa-miR-708-3p

microRNA set: INF2
